Molybdenum iModulon
Escherichia coli K-12 MG1655, iModulonDB, dataset modulome

Regulator: Crp+FliA+ModE
Function: Molybdenum transport and molybdoenzyme synthesis
Category: Metal Homeostasis
Overlap with the known regulon: precision 30%, recall 100%
Method: independent component analysis of an RNA expression compendium
Expression variance explained: 0.08%

Member genes:
- modA (b0763): molybdate ABC transporter periplasmic binding protein [Inorganic ion transport and metabolism]
- modB (b0764): molybdate ABC transporter membrane subunit [Inorganic ion transport and metabolism]
- modC (b0765): molybdate ABC transporter ATP binding subunit [Inorganic ion transport and metabolism]
- moaA (b0781): GTP 3',8'-cyclase [Coenzyme transport and metabolism]
- moaC (b0783): cyclic pyranopterin monophosphate synthase [Coenzyme transport and metabolism]
- moaD (b0784): molybdopterin synthase sulfur carrier subunit [Coenzyme transport and metabolism]
- hybB (b2995): hydrogenase 2 membrane subunit [Energy production and conversion]
- hybA (b2996): hydrogenase 2 iron-sulfur protein [Energy production and conversion]
- hybO (b2997): hydrogenase 2 small subunit [Energy production and conversion]
- yghW (b2998): DUF2623 domain-containing protein YghW [Function unknown]
